rRNA base methylation
Homo sapiens, Harmonizome dataset GO Biological Process Annotations 2025

The addition of a methyl group to an atom in the nucleoside base portion of a nucleotide residue in an rRNA molecule. (Gene Ontology, GO_0070475)

Link: http://amigo.geneontology.org/amigo/term/GO:0070475
Set type: biological process
Association: gene-biological process associations from curated gene annotations
Measurement: association by literature curation

Genes (8):
BUD23, EMG1, FDXACB1, METTL15, METTL16, NOP2, NSUN5, TRMT112
